actin cytoskeleton organization (GO:0030036)
Rattus norvegicus, miEAA, GO Annotations indirect mature

microRNAs (13):
rno-miR-9a-5p, rno-miR-335, rno-miR-133a-5p, rno-miR-134-5p, rno-miR-124-3p, rno-miR-29a-3p, rno-let-7a-5p, rno-miR-132-3p, rno-miR-212-3p, rno-miR-139-5p, rno-miR-127-3p, rno-miR-378a-3p, rno-miR-141-3p
